# Ovariain_Zhang05_38genes

Organism: Homo sapiens
Source: GeneSigDB
Tissue: Ovarian
Study organism: Human
Platform: affy_U133A
Source paper: PMID 16093247, Table21

TABLE TWO Genes down-regulated by 1 25-(OH)2D3 (total: 38) Genes are grouped by gene molecular functions. Mean -fold changes and S.D. are presented. a q value refers to the possibility of a false positive for a specific gene by SAM analysis b N/A  not applicable

Genes (37):
- ADCY9 (adenylate cyclase 9)
- ANKRD2 (ankyrin repeat domain 2)
- CCL20 (C-C motif chemokine ligand 20)
- CD40 (CD40 molecule)
- CXCL2 (C-X-C motif chemokine ligand 2)
- CXCL3 (C-X-C motif chemokine ligand 3)
- CXCL6 (C-X-C motif chemokine ligand 6)
- CXCL8 (C-X-C motif chemokine ligand 8)
- EDN1 (endothelin 1)
- FAM107A (family with sequence similarity 107 member A)
- FAS (Fas cell surface death receptor)
- FBN2 (fibrillin 2)
- GDPD5 (glycerophosphodiester phosphodiesterase domain containing 5)
- IFITM1 (interferon induced transmembrane protein 1)
- IL6 (interleukin 6)
- IRF8 (interferon regulatory factor 8)
- KLF4 (KLF transcription factor 4)
- KRT23 (keratin 23)
- LCN2 (lipocalin 2)
- LGR5 (leucine rich repeat containing G protein-coupled receptor 5)
- LRRC23 (leucine rich repeat containing 23)
- LTBP1 (latent transforming growth factor beta binding protein 1)
- MAL (mal, T cell differentiation protein (MAL blood group))
- NEDD9 (neural precursor cell expressed, developmentally down-regulated 9)
- NKX2-1 (NK2 homeobox 1)
- OLFML2A (olfactomedin like 2A)
- P3H2 (prolyl 3-hydroxylase 2)
- PDE9A (phosphodiesterase 9A)
- PXDC1 (PX domain containing 1)
- RGCC (regulator of cell cycle)
- RNF144A (ring finger protein 144A)
- S100A8 (S100 calcium binding protein A8)
- S100A9 (S100 calcium binding protein A9)
- SERPINA1 (serpin family A member 1)
- STXBP6 (syntaxin binding protein 6)
- TMEM100 (transmembrane protein 100)
- VTCN1 (V-set domain containing T cell activation inhibitor 1)
